Organism: Drosophila melanogaster
Source: FlyBase phenotype annotations (phenotypic class, or the anatomical structure affected)

Genes whose perturbation gives this phenotype (22):
- gui (guillotined): gui<1> PMID:7646885
- dnc (dunce): Pde4<dnc-M14> PMID:9550153
- rho (rhomboid): rho<5> PMID:8426233
- Ptp52F (Protein tyrosine phosphatase 52F): Ptp52F<18.3> PMID:11684671
- Tl (Toll): Tl<r1> (heat sensitive) PMID:7750635; Tl<r2> (heat sensitive) PMID:7750635; Tl<Mhc.PR> PMID:12605457; 1 more
- trio (trio): trio<S137203> PMID:11604137
- numb (numb): numb<1> PMID:8426233
- Fas2 (Fasciclin 2): Fas2<e76> PMID:9550153
- mid (midline): mid<1> PMID:19451216
- nub (nubbin): nub<hs.P> PMID:7623801
- if (inflated): if<k27e> PMID:12605457
- dock (dreadlocks): dock<3> (embryonic stage) PMID:21430143
- shot (short stop): shot<el3> PMID:9832556; shot<91k> PMID:9832556; shot<SF20> PMID:9832556; 1 more
- Fas3 (Fasciclin 3): Fas3<Mhc.PC> PMID:10366624; Fas3<E25> PMID:9374410; Fas3<Mhc.PC> PMID:7877688; 1 more
- comm (commissureless): comm<5> PMID:10769225
- Rho1 (Rho1): Rho1<rev220> PMID:11604137
- Con (Connectin): Con<Tl.6.5LR> PMID:7917289
- lbm (late bloomer): lbm<S64> PMID:12370414; lbm<Y13> PMID:12370414
- fra (frazzled): fra<3> PMID:9604933; fra<4> PMID:9604933
- mir-8 (mir-8 stem loop): mir-8<Δ> (embryonic stage) PMID:25135978
- ko (knockout): ko<a.hs> PMID:9311990
- Sema2a (Semaphorin 2a): Sema2a<hs.Tl> PMID:9604933

Phenotype: larval VL3/4 motor neuron
Larval motor neuron of the NB3-1 lineage that innervates ventral longitudinal muscles 3 and/or 4 (Schmid et al., 1999, Mauss et al., 2009; Wang et al., 2022). In each A1 hemineuromere, there are two of these cells, which may innervate one or both muscles, in other hemineuromeres, these is only one of these cells, which innervates both muscles (Wang et al., 2022).
Identifier: FBbt:00001455
Synonyms: MN-VL3/4; MN6/7-Ib; RP3 motor neuron; RP3 neuron
Parent terms: is a RP neuron; is a lineage NB3-1 primary motor neuron; is a type Ib motor neuron; is a larval internal muscle motor neuron
Child terms with annotated genes: larval VL3/4 motor neuron of metathoracic neuromere (1); larval VL3/4 motor neuron of abdominal 1 neuromere (1)
